Bosch-Boonstra-Schaaf optic atrophy syndrome
Danio rerio, Alliance of Genome Resources disease annotations

A syndrome characterized by delayed development, moderate intellectual disability, and optic atrophy that has material basis in heterozygous mutation in the NR2F1 gene on chromosome 5q15.

Identifier: DOID:0112226
Synonyms: BBSOAS; NR2F1-RELATED CONDITION; NR2F1-RELATED DISORDERS; optic atrophy-intellectual disability syndrome
Parent terms: is a autosomal dominant disease; is a syndromic intellectual disability; is a syndrome; is a Hereditary Optic Atrophies; is a Developmental Disabilities
Evidence codes: IEA electronic annotation

Associated genes (2):
- nr2f1b (nuclear receptor subfamily 2, group F, member 1b): implicated via orthology, IEA based on NR2F1 (Hsa), Nr2f1 (Mmu)
- nr2f1a (nuclear receptor subfamily 2, group F, member 1a): implicated via orthology, IEA based on NR2F1 (Hsa), Nr2f1 (Mmu)
